Activated CD8+ T cell, Blood
Homo sapiens, CellMarker 2.0

Cell Ontology: CL:0000625
Papers: A Novel Single Cell RNA-seq Analysis of Non-Myeloid Circulating Cells in Late Sepsis. Frontiers in immunology 2021 (PMID 34484194) | High Interferon Signature Leads to Increased STAT1/3/5 Phosphorylation in PBMCs From SLE Patients by Single Cell Mass Cytometry. Frontiers in immunology 2022 (PMID 35185925)
Tissue: Blood
Condition: normal

Marker genes (6):
- CCL5 (C-C motif chemokine ligand 5): experiment (PMID 34484194)
- CD3: experiment (PMID 35185925)
- CD38 (CD38 molecule): experiment (PMID 35185925)
- CD3D (CD3 delta subunit of T-cell receptor complex): experiment (PMID 34484194)
- CD8A (CD8 subunit alpha): reported as CD8; experiment (PMID 34484194, 35185925)
- HLADR: experiment (PMID 35185925)
